# dental radicular dysplasia

Organism: Mus musculus
Source: Alliance of Genome Resources disease annotations
Evidence codes: IEA electronic annotation

A mouth disease characterized by taurodontism, unseparated roots, long roots, tooth agenesis, torus palatinus, and torus mandibularis that has material basis in heterozygous mutation in the KCTD1 gene on chromosome 18q11.

Associated genes (1):
- Kctd1 (potassium channel tetramerisation domain containing 1): implicated via orthology, IEA based on KCTD1 (Hsa)

Identifier: DOID:0070724
Synonyms: DNRD
Parent terms: is a autosomal dominant disease; is a mouth disease
